GO term: glycosylceramide metabolic process
Species: Macaca mulatta
Database: Gene Ontology annotations
Description: The chemical reactions and pathways involving glycosylceramides, any compound formed by the replacement of the glycosidic hydroxyl group of a cyclic form of a monosaccharide (or derivative) by a ceramide group.
Identifier: GO:0006677
Synonyms: glycosylceramide metabolism
Parent terms: is a ceramide metabolic process; is a glycosphingolipid metabolic process
Child terms with annotated genes: glucosylceramide metabolic process (7); galactosylceramide metabolic process (4); glycosylceramide catabolic process (4)
Aspect: biological process
Evidence codes: IEA electronic annotation

Genes annotated directly (2):
- ST6GALNAC3 (ST6 N-acetylgalactosaminide alpha-2,6-sialyltransferase 3): involved in, IEA
- ST6GALNAC6 (ST6 N-acetylgalactosaminide alpha-2,6-sialyltransferase 6): involved in, IEA

Further genes annotated to more specific terms (11):
- B3GALT1 (beta-1,3-galactosyltransferase 1)
- GAL3ST1 (galactose-3-O-sulfotransferase 1)
- UGCG (UDP-glucose ceramide glucosyltransferase)
- GBA3 (glucosylceramidase beta 3)
- GALC (galactosylceramidase)
- GBA1 (glucosylceramidase beta 1)
- GBA2 (glucosylceramidase beta 2)
- B3GALT2 (beta-1,3-galactosyltransferase 2)
- UGT8 (UDP glycosyltransferase 8)
- B4GALT3 (beta-1,4-galactosyltransferase 3)
- FA2H (fatty acid 2-hydroxylase)
